Organism: Homo sapiens
Source: Enrichr library HuBMAP ASCTplusB augmented 2022
Set type: marker genes of a cell type
Resource: https://hubmapconsortium.github.io/ccf-asct-reporter/

Genes (105):
- CENPF (centromere protein F)
- IGKV1D-8 (immunoglobulin kappa variable 1D-8)
- IGLC2 (immunoglobulin lambda constant 2)
- IGLV2-11 (immunoglobulin lambda variable 2-11)
- IGLV3-9 (immunoglobulin lambda variable 3-9)
- PNMA1 (PNMA family member 1)
- RRM2 (ribonucleotide reductase regulatory subunit M2)
- IGHV1-46 (immunoglobulin heavy variable 1-46)
- TMEM102 (transmembrane protein 102)
- IGLV2-8 (immunoglobulin lambda variable 2-8)
- KLHL14 (kelch like family member 14)
- TLR10 (toll like receptor 10)
- IGLV4-69 (immunoglobulin lambda variable 4-69)
- IGLC7 (immunoglobulin lambda constant 7)
- IGLV3-10 (immunoglobulin lambda variable 3-10)
- CKAP2L (cytoskeleton associated protein 2L)
- TNIP2 (TNFAIP3 interacting protein 2)
- IGHV3-21 (immunoglobulin heavy variable 3-21)
- CH17-60O17.5
- IGHV3-33 (immunoglobulin heavy variable 3-33)
- IGLV2-23 (immunoglobulin lambda variable 2-23)
- IGKV3-15 (immunoglobulin kappa variable 3-15)
- UBE2C (ubiquitin conjugating enzyme E2 C)
- FCRLA (Fc receptor like A)
- ASPM (assembly factor for spindle microtubules)
- PELI3 (pellino E3 ubiquitin protein ligase family member 3)
- LILRA4 (leukocyte immunoglobulin like receptor A4)
- IGHV2-5 (immunoglobulin heavy variable 2-5)
- IGHV5-51 (immunoglobulin heavy variable 5-51)
- IGHV4-59 (immunoglobulin heavy variable 4-59)
- IGLL5 (immunoglobulin lambda like polypeptide 5)
- IGLC1 (immunoglobulin lambda constant 1)
- NUDT18 (nudix hydrolase 18)
- CR2 (complement C3d receptor 2)
- FCER2 (Fc epsilon receptor II)
- PRAMENP (PRAME N-terminal like, pseudogene)
- IGKV1-33 (immunoglobulin kappa variable 1-33)
- PLEKHB1 (pleckstrin homology domain containing B1)
- ZBTB22 (zinc finger and BTB domain containing 22)
- SPIB (Spi-B transcription factor)
- CLEC17A (C-type lectin domain containing 17A)
- CDCA5 (cell division cycle associated 5)
- IGLV7-46 (immunoglobulin lambda variable 7-46)
- DLGAP5 (DLG associated protein 5)
- IGLV1-44 (immunoglobulin lambda variable 1-44)
- MS4A1 (membrane spanning 4-domains A1)
- IGLV3-19 (immunoglobulin lambda variable 3-19)
- VPREB3 (V-set pre-B cell surrogate light chain 3)
- IGKV3-11 (immunoglobulin kappa variable 3-11)
- PNOC (prepronociceptin)
- KIF18B (kinesin family member 18B)
- HJURP (Holliday junction recognition protein)
- RELB (RELB proto-oncogene, NF-kB subunit)
- IGKV2D-28 (immunoglobulin kappa variable 2D-28)
- ANGPTL6 (angiopoietin like 6)
- PPP1R35 (protein phosphatase 1 regulatory subunit 35)
- IGKV1-16 (immunoglobulin kappa variable 1-16)
- FCRL2 (Fc receptor like 2)
- IGHV4-34 (immunoglobulin heavy variable 4-34)
- GTSE1 (G2 and S-phase expressed 1)
- MKI67 (marker of proliferation Ki-67)
- IGKV4-1 (immunoglobulin kappa variable 4-1)
- KIF4A (kinesin family member 4A)
- AICDA (activation induced cytidine deaminase)
- ADCK2 (aarF domain containing kinase 2)
- STK11 (serine/threonine kinase 11)
- E2F8 (E2F transcription factor 8)
- IGHV4-39 (immunoglobulin heavy variable 4-39)
- IGLV6-57 (immunoglobulin lambda variable 6-57)
- LCN10 (lipocalin 10)
- IGLV3-1 (immunoglobulin lambda variable 3-1)
- IGKV3-20 (immunoglobulin kappa variable 3-20)
- TNFRSF17 (TNF receptor superfamily member 17)
- IGHV6-1 (immunoglobulin heavy variable 6-1)
- IGLC3 (immunoglobulin lambda constant 3 (Kern-Oz+ marker))
- TAF6L (TATA-box binding protein associated factor 6 like)
- IGLV3-27 (immunoglobulin lambda variable 3-27)
- ANLN (anillin, actin binding protein)
- DIRAS1 (DIRAS family GTPase 1)
- IGHV3-53 (immunoglobulin heavy variable 3-53)
- IGLV1-40 (immunoglobulin lambda variable 1-40)
- C8orf58 (chromosome 8 open reading frame 58)
- IGHD (immunoglobulin heavy constant delta)
- IGLV8-61 (immunoglobulin lambda variable 8-61)
- TNFRSF13B (TNF receptor superfamily member 13B)
- IGLV3-21 (immunoglobulin lambda variable 3-21)
- DENND5B (DENN domain containing 5B)
- CD22 (CD22 molecule)
- CD27 (CD27 molecule)
- KIF20A (kinesin family member 20A)
- FCRL1 (Fc receptor like 1)
- IGLV1-51 (immunoglobulin lambda variable 1-51)
- IGKV1-5 (immunoglobulin kappa variable 1-5)
- IGLV3-25 (immunoglobulin lambda variable 3-25)
- IGKV2-30 (immunoglobulin kappa variable 2-30)
- IGLV2-14 (immunoglobulin lambda variable 2-14)
- IGKV1D-39 (immunoglobulin kappa variable 1D-39)
- IGLV1-47 (immunoglobulin lambda variable 1-47)
- CD19 (CD19 molecule)
- FAM177B (family with sequence similarity 177 member B)
- CDK1 (cyclin dependent kinase 1)
- ZBTB32 (zinc finger and BTB domain containing 32)
- IGKV2D-29 (immunoglobulin kappa variable 2D-29)
- HABP4 (hyaluronan binding protein 4)
- IGHV1-2 (immunoglobulin heavy variable 1-2)

Set: Germinal Center B cell - Spleen
